Organism: Homo sapiens
Source: DisGeNET, all sources
Class: Disease or Syndrome

Score 0.3 or more (2):
LRP4 SOST

Score below 0.1, mostly text-mined (5):
LRP5, BMP6, COL1A1, MEOX1, NOG

Disease: Sclerosteosis
UMLS: C0265301
